Organism: Homo sapiens
Source: Enrichr library CellMarker Augmented 2021
Set type: marker genes of a cell type
Resource: http://biocc.hrbmu.edu.cn/CellMarker/

Genes (99):
CD28 GPR183 HCST IL2RG CD5 HCLS1 PIK3CG ITGAL CD247 PIK3R5 ICOS GBP5 ARHGAP30 CYTIP SNX20 CD52 CD84 CCR7 PTPRC GPR174 OSM CD3D P2RY10 JAML KLHL6
BIN2 CEACAM21 CD69 GIMAP2 SLAMF6 RHOH S1PR4 CD53 CD48 CLECL1 UBASH3A CYTH4 CD37 CD3E NCF4 PTPN22 SELL NCKAP1L TRAT1 IL16 CLEC2D CD96 ALOX5AP GIMAP7 CXCR3
GMFG SLA CCL4 GIMAP5 NKG7 PTPN7 CD6 STAP1 PRF1 LY9 GPR65 SH2D1A SASH3 TRAC PLEK ARHGAP15 LTB LAX1 GZMB PTPRCAP TRAF3IP3 MYO1G TAGAP SLAMF1 IL12RB1
DOK2 SP140 IL10RA APOBEC3G CXorf65 GVINP1 IKZF1 EVI2B GPR171 ITK ACAP1 RCSD1 PARVG TRBC1 LAPTM5 SAMSN1 LCP2 CD2 TNFSF8 ARHGAP9 PYHIN1 RASAL3 IL2RA ARHGAP25

Gene list: T cell:Eye
